Gene set: GOBP_RESPONSE_TO_HEAT
Species: Homo sapiens
Database: MSigDB 2026.2.Hs, GO biological process
Description: response to heat
Exact source: GO:0009408

Members (90):
- AKT1 (AKT serine/threonine kinase 1)
- ANO1 (anoctamin 1)
- ATM (ATM serine/threonine kinase)
- ATR (ATR checkpoint kinase)
- ATXN3 (ataxin 3)
- BAG3 (BAG cochaperone 3)
- CHORDC1 (cysteine and histidine rich domain containing 1)
- CLPB (ClpB family mitochondrial disaggregase)
- CREBBP (CREB binding lysine acetyltransferase)
- CRNN (cornulin)
- CRYAA (crystallin alpha A)
- CRYAB (crystallin alpha B)
- CXCL10 (C-X-C motif chemokine ligand 10)
- DAXX (death domain associated protein)
- DHX36 (DEAH-box helicase 36)
- DNAJA1 (DnaJ heat shock protein family (Hsp40) member A1)
- DNAJA2 (DnaJ heat shock protein family (Hsp40) member A2)
- DNAJA3 (DnaJ heat shock protein family (Hsp40) member A3)
- DNAJA4 (DnaJ heat shock protein family (Hsp40) member A4)
- DNAJB1 (DnaJ heat shock protein family (Hsp40) member B1)
- DNAJB4 (DnaJ heat shock protein family (Hsp40) member B4)
- DNAJB6 (DnaJ heat shock protein family (Hsp40) member B6)
- DNAJC2 (DnaJ heat shock protein family (Hsp40) member C2)
- DNAJC7 (DnaJ heat shock protein family (Hsp40) member C7)
- EEF1D (eukaryotic translation elongation factor 1 delta)
- EIF2B1 (eukaryotic translation initiation factor 2B subunit alpha)
- EIF2B2 (eukaryotic translation initiation factor 2B subunit beta)
- EIF2B3 (eukaryotic translation initiation factor 2B subunit gamma)
- EIF2B4 (eukaryotic translation initiation factor 2B subunit delta)
- EIF2B5 (eukaryotic translation initiation factor 2B subunit epsilon)
- EIF2S1 (eukaryotic translation initiation factor 2 subunit alpha)
- EP300 (EP300 lysine acetyltransferase)
- FGF1 (fibroblast growth factor 1)
- GCLC (glutamate-cysteine ligase catalytic subunit)
- GSK3B (glycogen synthase kinase 3 beta)
- HDAC6 (histone deacetylase 6)
- HIKESHI (heat shock protein nuclear import factor hikeshi)
- HMOX1 (heme oxygenase 1)
- HSBP1 (heat shock factor binding protein 1)
- HSBP1L1 (heat shock factor binding protein 1 like 1)
- HSF1 (heat shock transcription factor 1)
- HSP90AA1 (heat shock protein 90 alpha family class A member 1)
- HSP90AA2P (heat shock protein 90 alpha family class A member 2, pseudogene)
- HSP90AB1 (heat shock protein 90 alpha family class B member 1)
- HSP90AB2P (heat shock protein 90 alpha family class B member 2, pseudogene)
- HSP90AB3P (heat shock protein 90 alpha family class B member 3, pseudogene)
- HSP90AB4P (heat shock protein 90 alpha family class B member 4, pseudogene)
- HSPA1A (heat shock protein family A (Hsp70) member 1A)
- HSPA1B (heat shock protein family A (Hsp70) member 1B)
- HSPA2 (heat shock protein family A (Hsp70) member 2)
- HSPA6 (heat shock protein family A (Hsp70) member 6)
- HSPB1 (heat shock protein family B (small) member 1)
- HSPB2 (heat shock protein family B (small) member 2)
- HSPB6 (heat shock protein family B (small) member 6)
- HTRA2 (HtrA serine peptidase 2)
- IER5 (immediate early response 5)
- IGF1 (insulin like growth factor 1)
- IL1A (interleukin 1 alpha)
- IRAK1 (interleukin 1 receptor associated kinase 1)
- LRP11 (LDL receptor related protein 11)
- LYN (LYN proto-oncogene, Src family tyrosine kinase)
- MAP2K7 (mitogen-activated protein kinase kinase 7)
- MAPKAPK2 (MAPK activated protein kinase 2)
- MAPT (microtubule associated protein tau)
- MICA (MHC class I polypeptide-related sequence A)
- MICB (MHC class I polypeptide-related sequence B)
- MTOR (mechanistic target of rapamycin kinase)
- NMI (N-myc and STAT interactor)
- NOS1 (nitric oxide synthase 1)
- NOS3 (nitric oxide synthase 3)
- NUP160 (nucleoporin 160)
- PDCD6 (programmed cell death 6)
- PRKACA (protein kinase cAMP-activated catalytic subunit alpha)
- PSIP1 (PC4 and SRSF1 interacting protein 1)
- RBBP7 (RB binding protein 7, chromatin remodeling factor)
- SCN11A (sodium voltage-gated channel alpha subunit 11)
- SIRT1 (sirtuin 1)
- SLU7 (spliceosome associated SLU7)
- SOD1 (superoxide dismutase 1)
- STUB1 (STIP1 homology and U-box containing protein 1)
- SUMO1 (small ubiquitin like modifier 1)
- TCIM (transcriptional and immune response regulator)
- THBS1 (thrombospondin 1)
- TPR (translocated promoter region, nuclear basket protein)
- TRPA1 (transient receptor potential cation channel subfamily A member 1)
- TRPM2 (transient receptor potential cation channel subfamily M member 2)
- TRPV1 (transient receptor potential cation channel subfamily V member 1)
- TRPV4 (transient receptor potential cation channel subfamily V member 4)
- VCP (valosin containing protein)
- YWHAE (tyrosine 3-monooxygenase/tryptophan 5-monooxygenase activation protein epsilon)
